# germinal cell of ruptured follicle

Organism: Mus musculus
Source: Alliance of Genome Resources curated wild-type expression
Aspect: anatomical structure

Genes expressed here (2):
- Cpt1b (carnitine palmitoyltransferase 1b, muscle): (TS28, RT-PCR) PMID:20686180
- Wt1 (WT1 transcription factor): (TS28, RNA in situ)

Identifier: EMAPA:29884
Parent terms: part of ovary ruptured follicle
